# SIRT2

Organism: Homo sapiens
Source: Harmonizome dataset MSigDB Cancer Gene Co-expression Modules
Set type: co-expressed gene
Association: gene-gene associations by co-expression of genes across collections of microarray samples
Measurement: gene expression by microarray or RNA-seq

sirtuin 2. This gene encodes a member of the sirtuin family of proteins, homologs to the yeast Sir2 protein. Members of the sirtuin family are characterized by a sirtuin core domain and grouped into four classes. The functions of human sirtuins have not yet been determined; however, yeast sirtuin proteins are known to regulate epigenetic gene silencing and suppress recombination of rDNA. Studies suggest that the human sirtuins may function as intracellular regulatory proteins with mono-ADP-ribosyltransferase activity. The protein encoded by this gene is included in class I of the sirtuin family. Several transcript variants are resulted from alternative splicing of this gene. [provided by RefSeq, Jul 2010] (NCBI Entrez Gene Database, 22933)

Genes (43):
- GABBR1 (gamma-aminobutyric acid type B receptor subunit 1)
- TNS2 (tensin 2)
- IRAG1 (inositol 1,4,5-triphosphate receptor associated 1)
- PITPNC1 (phosphatidylinositol transfer protein cytoplasmic 1)
- MAPK8IP3 (mitogen-activated protein kinase 8 interacting protein 3)
- EFCAB14 (EF-hand calcium binding domain 14)
- TNK2 (tyrosine kinase non receptor 2)
- MFN2 (mitofusin 2)
- DDAH1 (dimethylarginine dimethylaminohydrolase 1)
- PREX1 (phosphatidylinositol-3,4,5-trisphosphate dependent Rac exchange factor 1)
- MYO9A (myosin IXA)
- MTUS1 (microtubule associated scaffold protein 1)
- MAP4K4 (mitogen-activated protein kinase kinase kinase kinase 4)
- DYNC1LI2 (dynein cytoplasmic 1 light intermediate chain 2)
- PEAK1 (pseudopodium enriched atypical kinase 1)
- MYO10 (myosin X)
- GORASP1 (golgi reassembly stacking protein 1)
- DYNC1H1 (dynein cytoplasmic 1 heavy chain 1)
- RTN4 (reticulon 4)
- C1orf198 (chromosome 1 open reading frame 198)
- DDHD2 (DDHD domain containing 2)
- LANCL1 (LanC like glutathione S-transferase 1)
- SNX27 (sorting nexin 27)
- SCD5 (stearoyl-CoA desaturase 5)
- SEC14L2 (SEC14 like lipid binding 2)
- WSB1 (WD repeat and SOCS box containing 1)
- FBXW11 (F-box and WD repeat domain containing 11)
- UBL3 (ubiquitin like 3)
- ZNF710 (zinc finger protein 710)
- CDC50A (cell division cycle 50 P4-ATPase accessory subunit A)
- IL6ST (interleukin 6 cytokine family signal transducer)
- GOLGA7 (golgin A7)
- TMT1A (thiol methyltransferase 1A)
- PDE4DIP (phosphodiesterase 4D interacting protein)
- KCNJ10 (potassium inwardly rectifying channel subfamily J member 10)
- FAM219A (family with sequence similarity 219 member A)
- PLEKHB1 (pleckstrin homology domain containing B1)
- SELENOI (selenoprotein I)
- KIF3B (kinesin family member 3B)
- GLTP (glycolipid transfer protein)
- ANKFY1 (ankyrin repeat and FYVE domain containing 1)
- SIRT2 (sirtuin 2)
- SCAMP5 (secretory carrier membrane protein 5)

Link: http://www.broadinstitute.org/gsea/msigdb/cards/GCM_SIRT2
